Gene set: tlk1
Organism: Homo sapiens
Source: Harmonizome dataset GeneRIF Biological Term Annotations
Set type: biological term
Association: gene-biological term associations from literature-supported statements describing functions of genes
Measurement: association by literature curation
tousled-like kinase 1. The protein encoded by this gene is a serine/threonine kinase that may be involved in the regulation of chromatin assembly. The encoded protein is only active when it is phosphorylated, and this phosphorylation is cell cycle-dependent, with the maximal activity of this protein coming during S phase. The catalytic activity of this protein is diminished by DNA damage and by blockage of DNA replication. Three transcript variants encoding different isoforms have been found for this gene. [provided by RefSeq, Nov 2011] (NCBI Entrez Gene Database, 9874)

Genes (4):
- DDX5 (DEAD-box helicase 5)
- TLK1 (tousled like kinase 1)
- ASF1B (anti-silencing function 1B histone chaperone)
- ASF1A (anti-silencing function 1A histone chaperone)
